idiopathic generalized epilepsy 20
Caenorhabditis elegans, Alliance of Genome Resources disease annotations

A generalized epilepsy characterized by partial epilepsy, with onset usually early in the first decade of life, that evolves to include complex partial seizures and secondary generalized tonic-clonic seizures associated with focal, and sometimes diffuse, EEG abnormalities that has material basis in compound heterozygous mutation in the ZFHX3 gene on chromosome 16q22.

Identifier: DOID:0070783
Synonyms: EIG20
Parent terms: is a autosomal recessive disease; is a Idiopathic Generalized Epilepsy
Evidence codes: IEA electronic annotation

Associated genes (1):
- zfh-2 (Zinc Finger and Homeobox;Zinc finger homeobox protein 4;Zinc finger protein): implicated via orthology, IEA based on ZFHX3 (Hsa)
